Terminal ductal cell, Pancreatic duct
Mus musculus, CellMarker 2.0

Papers: Single-cell transcriptome analysis defines heterogeneity of the murine pancreatic ductal tree. eLife 2021 (PMID 34009124)
Tissue: Pancreatic duct
Condition: normal

Marker genes (3):
- Aldh1a1 (aldehyde dehydrogenase family 1, subfamily A1): experiment (PMID 34009124)
- Aldh1b1 (aldehyde dehydrogenase 1 family, member B1): experiment (PMID 34009124)
- Hes1 (hes family bHLH transcription factor 1): experiment (PMID 34009124)
